histone decrotonylase activity
Mus musculus, Gene Ontology annotations

Catalysis of the reaction: H2O + N6-(2E)-butenoyl-L-lysyl-[histone] = (2E)-2-butenoate + L-lysyl-[histone].

Identifier: GO:0160009
Parent terms: is a histone modifying activity; is a protein decrotonylase activity
Child terms with annotated genes: histone decrotonylase activity, NAD-dependent (1)
Aspect: molecular function
Evidence codes: IDA direct assay; IEA electronic annotation; ISO sequence orthology; ISS sequence or structural similarity

Genes annotated directly (4):
- Hdac1 (histone deacetylase 1): enables, IDA PMID:30279482; IEA; ISO
- Hdac2 (histone deacetylase 2): enables, IDA PMID:30279482; IEA; ISO
- Hdac3 (histone deacetylase 3): enables, IDA PMID:30279482; IEA; ISO
- Hdac8 (histone deacetylase 8): enables, ISS; IEA; ISO

Further genes annotated to more specific terms (1):
Sirt1
